Organism: Bos taurus
Source: Gene Ontology annotations
Aspect: molecular function
Evidence codes: IBA biological aspect of ancestor; IEA electronic annotation

Genes annotated directly (7):
- ESR2 (estrogen receptor 2): enables, IBA; IEA
- TRIM24 (tripartite motif containing 24): enables, IEA
- NR6A1 (nuclear receptor subfamily 6 group A member 1): enables, IBA
- ESRRG (estrogen related receptor gamma): enables, IBA; IEA
- ESR1 (estrogen receptor 1): enables, IBA; IEA
- PGR (progesterone receptor): enables, IBA
- ESRRA (estrogen related receptor alpha): enables, IBA

GO term: estrogen response element binding
Binding to an estrogen response element (ERE), a conserved sequence found in the promoters of genes whose expression is regulated in response to estrogen.
Identifier: GO:0034056
Synonyms: ERE binding
Parent terms: is a RNA polymerase II cis-regulatory region sequence-specific DNA binding
